PMC7553275-ppat.1008851.s008.xlsx-UP HS Genes overlap-Unique To Colon MAP3K14
Homo sapiens, Enrichr library Rummagene kinases

Study: PMC7553275
Set type: gene sets mined from supplementary tables of open-access papers
Resource: https://rummagene.com/

Genes (252):
AKR1B10, AKR1B15, ANAPC11, AP2S1, APRT, ARFIP1, ARFIP2, ARPC1A, ARPC5L, ARTN, ATP1B1, ATP5MC2, ATP6AP2, ATP6V1G1, BABAM2, BBC3, BTG1, CA2, CAB39, CCDC124, CCDC91, CCN2, CCNI, CD44, CDIPT,
CDKN1B, CDX1, CEACAM1, CEACAM5, CEACAM6, CEACAM7, CHMP4B, CHMP4BP1, CLDN12, COA8, COMTD1, COTL1, CST3, CUTA, CXCL1, CXCL2, CXCL3, CXXC5, DAP, DHRS4, DHRS4L1, DHRS4L2, DPM2, DSC2, EBP,
EIF3K, EIF4EBP1, EIF5A, EIF5AL1, ELOB, EMP2, FAM174C, FAU, FBL, FBP1, FBXL15, FGF19, FTL, FXYD5, G0S2, GABARAPL2, GADD45B, GATA6, GBE1, GCOM1, GNAS, GNB1, GNB2, GPI, GPS1,
GSTP1, GUK1, HIGD2A, HIGD2B, HJURP, HM13, HNRNPC, HNRNPCL1, HNRNPCL2, HNRNPCL4, HNRNPK, HNRNPR, HSBP1L1, ID2, IGFBP1, IRF1, ISOC2, JPT1, KDELR1, KDELR2, KHDC4, KRT18, LGMN, LRRC42, LY6E,
MAP2K1, MARCKSL1, MAX, MDH2, ME1, METTL26, MICOS13, MLF2, MORF4L1, MRPL14, MRPS35, MRPS6, MSRA, MYO6, MYZAP, NAA10, NAPEPLD, NCBP2AS2, NDUFB10, NDUFS6, NFE2L2, NFIB, NFKBIA, NOCT, NPTN,
NTN4, NUTF2, OLFM4, OTUD1, PABPC1, PABPC3, PAFAH1B3, PDAP1, PDLIM1, PERP, PFDN6, PFN1, PGP, PHLDA1, PHLDA2, PIH1D1, PLK3, PLLP, PLOD2, POLR2J, POLR2J2, POLR2J3, POLR2M, PPP2CA, PRDM1,
PRDX3, PRR13, PRSS1, PRSS2, PRSS3, PRSS3P2, PSAT1, PSG1, PSG3, PSG4, PSG6, PSG7, PSG8, PSG9, PSMC3, PTGES3, QTRT1, RAB13, RAB1A, RAB25, RAB2A, RAB6A, RAB6C, RAB6D, RAB9A,
RABAC1, RAC1, RAD23B, RALA, RANBP9, RARRES1, RBM27, RHEB, RHOD, RPL13A, RPL18A, RPL19, RPL3, RPL37A, RPL37AP8, RPL7A, RPL8, RPLP1, RPS15, RPS16, RPS19BP1, RPS2, RPS26, RPS26P11, RPS27A,
RPS3, RPS5, RRAS2, RTN3, S100A11, S100A14, SBDS, SDCBP, SELENOH, SERPINE2, SET, SETD3, SETSIP, SFN, SH3BGRL2, SHMT2, SLC16A1, SLC35A1, SLC7A5, SLCO1B1, SLCO1B3, SLCO1B7, SMIM15, SMIM3, SPG21,
SPIN4, SQOR, SRSF2, ST3GAL4, STK39, TAB2, TARDBP, TFF3, TFG, TGFBI, TIMM13, TIMP1, TMEM208, TMEM238, TMEM248, TMEM33, TNF, TNFRSF11A, TNFRSF12A, TUBB, UBE2A, UBE2K, VDAC1, WDR83OS, YWHAZ,
ZFAND6, ZNHIT1
